# protein import into mitochondrial intermembrane space

Organism: Arabidopsis thaliana
Source: Gene Ontology annotations
Aspect: biological process
Evidence codes: IBA biological aspect of ancestor; IEA electronic annotation

The import of proteins from the cytosol across the outer mitochondrial membrane into the intermembrane space.

Genes annotated directly (1):
- MIA40 (Cox19-like CHCH family protein): involved in, IEA; IBA

Identifier: GO:0045041
Synonyms: mitochondrial intermembrane space protein import; protein import into mitochondrial IMS; protein transport into mitochondrial IMS; protein transport into mitochondrial intermembrane space
Parent terms: is a mitochondrial protein import pathway
